Organism: Homo sapiens
Source: KEA3, GTEx.coexp library
Content: genes co-expressed with the kinase across GTEx samples

Co-expressed genes (300):
SLC9B1 CATSPERT CCDC83 PFN4 ADAM30 GLB1L TTC21A RNF113B RNF157-AS1 LRRC73 AGBL5 ALMS1 ROPN1 CFAP210 PHF1 CCDC89 NME5 ADAM18 LMLN TDRD5 CCDC87 TEKT3 MROH8 WDR87 ZNF541
SPATA6 TMEM232 LRRC37A3 ARMC3 PCSK4 CFAP57 IQUB CFAP298 RSPH6A LEF1-AS1 CCDC110 LEKR1 CIMIP2C ODAD3 TTC12 SPINK2 CCDC74B DNAI1 PRRC2A C1orf141 ODAD2 CIMIP6 CFAP36 LRRC46 AK9
NRG3-AS1 DNAL4 CFAP95 ARMC2 TBL2 FANK1 CCDC74A ZPBP2 FBF1 IFT57 CCDC188 MORN2 IFT122 CFAP99 GKAP1 TCP10L IFT22 IFT88 DHX30 ZNF546 GLIPR1L2 IFT74 DPY19L2P2 KLHDC9 ZMYND10
ZPBP FAM230I SLC9C2 CFAP107 MARCHF11 DNAH6 ODAD4 DNAAF1 PIERCE1 CFAP53 TTLL6 LIAT1 LCA5L DRC2 SHCBP1L DDX4 SPAG6 BRDT PWRN1 DRC5 ZMYND12 TEKT2 NRAV ZC3H14 TTC29
GRK4 PAPOLB CETN3 DNAH14 DNAI7 PACRG SWI5 MROH2B ADAM2 CFAP221 DRC7 MARCHF10 MROH7 DEUP1 ROPN1B LRRIQ3 LZTFL1 FBXO15 RGS22 RIBC2 TEX26 WDR90 LMNTD1 MNS1 CCDC158
KIF24 MDH1B SPA17 SPATA16 CFAP206 WDR93 MAEL CCDC42 CIBAR1 SPMIP6 TSPYL5 TTLL13 CATSPERD CALR3 CCDC181 SYMPK PTDSS2 SPAG17 PPP3R2 SPATA7 CFAP184 CFAP91 CCDC62 HSF5 SPATS1
DNAAF3 CCDC33 REC114 SUPT5H CATSPERE SUGP2 DRC9 DPCD CFAP251 PCM1 CCDC136 ODF2 KDM4D DNALI1 CT75 DRC10 MFF DSCR8 CFAP46 CCDC180 RAD17 MSI1 LINC01539 ANKRD42 SOX30
FAM81B NDUFAF3 CENPS ZNF793-AS1 CFAP43 TPD52L3 EIF4G3 SAXO4 GGA1 KLHL10 OSCP1 C1orf94 PPIL6 RIBC1 CFAP77 CCDC24 GTSF1 AKAP3 DZIP3 GPR135 RBMXL2 ABHD1 CFAP65 BOD1L2 SPATA4
SPATA17 KRABD1 FAM229B AGBL2 HDGFL1 CCDC40 LINC02901 LRRC9 SPACA9 PDHA2 MLF1 DNAAF8 DYNLRB2 ADAD1 GK2 PHF7 YBX2 ATXN2L HYDIN AXDND1 ZNF473 DYRK4 IQCH SLCO6A1 DNAI4
DAW1 CHCT1 DDX25 IQCE FAM227A MOK FBRS ELP5 CEP43 KIF9 SAMD15 TSNAXIP1 CFAP300 C11orf65 RNF32 ZNF19 NEK5 CT62 BSN-DT ANKRD7 SPACA1 DNAI2 FHAD1 C9orf43 IFT172
CLBA1 JHY VWA3B TKTL2 CCDC157 PJVK LRRC36 BRD8 PABPC3 STK36 B9D1 ZFHX2 LRRC56 PPP1R2B LRRC71 SPATA24 EFCAB6 ZC2HC1C FAM186B TTLL10 PRPS1L1 USP29 ZFAND4 PIH1D2 STPG1
PPP1R42 DNAJC5G LINC00654 LRRC27 FAM217A LDHC SPATA33 LINC01206 BTG4 C1orf56 TSGA10 VWA5B1 LRRIQ1 SPATA20 LRTOMT CFAP276 AK8 SPATA22 DRC1 TTC23L EFCAB10 C20orf96 ACRBP NUP210L MFSD6L

Kinase: STK33 (serine/threonine kinase 33)
